Organism: Homo sapiens
Source: miEAA, NPInter precursor

microRNAs (1):
hsa-mir-421

microRNA set: Hsa circ 0000567
